Organism: Homo sapiens
Source: DSigDB
Evidence: text mining of abstracts

Genes named with it (57):
- PPIA (peptidylprolyl isomerase A): PMID 22944661, 20960299, 22212566, 22762136, 22485076, 21764234
- PRPF8 (pre-mRNA processing factor 8): PMID 22106293, 22713330, 23119089, 22713331, 20813532, 21937657
- ITPA (inosine triphosphatase): PMID 19863664, 22088216, 21290826, 21821416, 21544165, 23403421
- DHX58 (DExH-box helicase 58): PMID 21481967, 24312370, 22387588, 22387588, 20881045, 23671710
- HPD (4-hydroxyphenylpyruvate dioxygenase): PMID 21462505, 21251997, 20621842, 22851315, 21329491, 21956746
- TP53 (tumor protein p53): PMID 23774196, 22266867, 24845365, 24845365, 19995069
- IL10 (interleukin 10): PMID 22404727, 24040431, 22190574, 23209731, 24183601
- IFIH1 (interferon induced with helicase C domain 1): PMID 22911572, 23498958, 23498958, 20578054, 24878341, 24878341
- PPIP5K1 (diphosphoinositol pentakisphosphate kinase 1): PMID 22427742, 22870331, 23498958, 21683701, 23408632, 21507982
- RNASE3 (ribonuclease A family member 3): PMID 24266791, 23190735, 22888642, 24032046, 24032046
- EIF4A1 (eukaryotic translation initiation factor 4A1): PMID 23542735, 23337854, 23337854, 22589333, 22589333, 22589333
- UPF1 (UPF1 RNA helicase and ATPase): PMID 24100012, 24726324, 22087843, 22713324, 23275559
- NONO (non-POU domain containing octamer binding): PMID 20960374, 21079690, 21955851, 23440335, 24550344, 24782254
- IFNL3 (interferon lambda 3): PMID 24709256, 23121365, 23121365, 24079723, 21471227, 21471227
- SLC7A9 (solute carrier family 7 member 9): PMID 20573985, 20573985, 21859714, 21859714, 23934081, 23934081
- HMOX1 (heme oxygenase 1): PMID 23254429, 23254429, 21105106, 21105106, 20044809, 20044809
- IFNA17 (interferon alpha 17): PMID 19852962, 20855734, 22212566, 22024816, 20420854, 21107012
- TICAM1 (TIR domain containing adaptor molecule 1): PMID 21507982, 21079690, 23137809, 20881045, 23096996, 21703541
- DDX17 (DEAD-box helicase 17): PMID 23523990, 24910439, 23769241, 22713328, 22713328, 24275493
- IL4 (interleukin 4): PMID 22404727, 24127783, 24127783, 23709057, 21914075, 21914075
- IFNB1 (interferon beta 1): PMID 22870331, 19802576, 22221924, 19846522, 19793904, 19793904
- IL6 (interleukin 6): PMID 22615568, 24131248, 22190574, 24590566, 20677943, 20677943
- IRF3 (interferon regulatory factor 3): PMID 23498958, 22685015, 23836176, 21782231, 21364999, 23636689
- OPTN (optineurin): PMID 22401173, 20302513, 23934081, 21500195, 20090572, 23096996
- DDX5 (DEAD-box helicase 5): PMID 23523990, 24910439, 22713328, 22767893, 22640416, 24275493
- CD4 (CD4 molecule): PMID 23450407, 21452282, 23825633, 19918975, 22500136, 24486345
- AURKB (aurora kinase B): PMID 24211608, 22615568, 22817469, 24275493, 24162913, 21680511
- LZTR1 (leucine zipper like post translational regulator 1): PMID 23408609, 23946462, 20962101, 21187906, 22031952, 20855174
- IFNG (interferon gamma): PMID 22883419, 22959286, 22888642, 20166182, 24131248, 23785766
- IL2 (interleukin 2): PMID 23024278, 20686664, 22404727, 21257961, 22888642, 23776192
- TLR4 (toll like receptor 4): PMID 20848204, 24093105, 21635783, 22846613, 21695056, 20677943
- SH2D3C (SH2 domain containing 3C): PMID 20976195, 24623412, 24307590, 23760243, 20660183, 20668092
- POLD3 (DNA polymerase delta 3, accessory subunit): PMID 22558217, 19889924, 22404613, 20464448, 24893980, 21490973
- NELFCD (negative elongation factor complex member C/D): PMID 22452828, 23839107, 24442435, 23663415, 24049183
- ATP1B1 (ATPase Na+/K+ transporting subunit beta 1): PMID 19969541, 19969541, 23353571, 22558403, 22814430, 21290826
- DHX36 (DEAH-box helicase 36): PMID 20472641, 22394195, 22394195, 23567047, 21703541
- TLR7 (toll like receptor 7): PMID 24211608, 24056597, 23136205, 21224721, 22916562
- INS (insulin): PMID 24740375, 21376049, 21257961, 22573867, 24376799, 20607226
- RAF1 (Raf-1 proto-oncogene, serine/threonine kinase): PMID 20102743, 22308786, 22509919, 19720475, 21346054, 22076162
- RASGRF1 (Ras protein specific guanine nucleotide releasing factor 1): PMID 21346054, 21084519, 21699798, 22098382, 23484383, 23855136
- ATP8A2 (ATPase phospholipid transporting 8A2): PMID 20887735, 19969541, 21779027, 20630078, 22558403, 22940425
- F9 (coagulation factor IX): PMID 24130685, 20225153, 21994705, 22558403, 21549011, 23803659
- IFNA1 (interferon alpha 1): PMID 22936636, 21040277, 23207069, 24976840, 24211608, 20417376
- DDX41 (DEAD-box helicase 41): PMID 24642883, 20738726, 21814569, 21765940, 22394195, 23093941
- HFM1 (helicase for meiosis 1): PMID 21325413, 20225152, 20887735, 20225157, 20225154, 23023261
- CD8A (CD8 subunit alpha): PMID 21040277, 24740375, 21452282, 23825633, 19918975, 20800922
- TBCC (tubulin folding cofactor C): PMID 23258983, 20855174, 19720475, 24074601, 25069281, 21999990
- HSPB3 (heat shock protein family B (small) member 3): PMID 21482158, 23965304, 19923258, 23874742, 21085466, 24123290
- DDX21 (DExD-box helicase 21): PMID 20370835, 23093803, 23082745, 23769241, 23962665, 23128325
- DDX3X (DEAD-box helicase 3 X-linked): PMID 23587717, 20837705, 21911577, 23102969, 23608157, 23567047
- NFKB2 (nuclear factor kappa B subunit 2): PMID 23762271, 21635783, 24590566, 20711230, 24799968
- TLR2 (toll like receptor 2): PMID 20338659, 21500195, 21500195, 20848204, 24760892, 24760892
- CDT1 (chromatin licensing and DNA replication factor 1): PMID 23553423, 20663877, 22951253, 22180548, 19995069
- STAT1 (signal transducer and activator of transcription 1): PMID 20106914, 20810723, 23831932, 23831932, 24799968, 24799968
- TNF (tumor necrosis factor): PMID 21412788, 24263861, 21813471, 23762271, 23776192, 23839107
- TLR3 (toll like receptor 3): PMID 21079690, 20848204, 24131248, 24056597, 23136205, 20881045
- SMARCA5 (SNF2 related chromatin remodeling ATPase 5): PMID 23190735, 23190735, 22835260, 22835260, 22532828

Compound: (3s)-3-Cyclopentyl-6-Methyl-7-[(4-Methylpiperazin-1-Yl)sulfonyl]-3,4-Dihydro-2h-1,2,4-Benzothiadiazine 1,1-Dioxide
